DisGeNET Gene-Disease Associations
Organism: Homo sapiens
Source: Harmonizome
Gene-disease associations sourced from curated repositories, GWAS catalogues, animal models and the scientific literature

Familial Incomplete Male Pseudohermaphroditism: MECP2
Cerebral Embolism: BCAR1, CRP, CSE1L, CTNND1, GPI, ITGA4
Bowel Diverticulosis: ALDH18A1, COL5A1, EFEMP2, ELN, FBLN5
  The presence of multiple diverticula of the intestine. (Human Phenotype Ontology, HP_0005222)
Ischaemic Cerebral Infarction: APOB, FGB, PDE4D, RGMB, SFTPD, TNF
Hereditary Protein S Deficiency: PROS1, SERPINE1
Acromegaloid Facial Appearance Syndrome: ABCC9
Refractory Juvenile Myoclonic Epilepsy: SCN1A
Spastic Diplegia Cerebral Palsy: ATL1
Legionnaire Disease, Susceptibility To: TLR5
Follicular Atrophoderma: ST14
Left Atrial Appendage Thrombosis: REN
Drusen, Radial, Autosomal Dominant: CFH, CFI, EFEMP1
Autosomal Dominant Ichthyosis: KRT2
Recurrent Anaplastic Astrocytoma: MGMT, SMUG1
Anthracosilicosis: FOLH1, IL12B, IL1B, IL6, VEGFA
Autoimmune Inner Ear Disease: COCH, IL1B, MMP9, TIMP1
Ulcerative Colitis-Associated Low-Grade Dysplasia: TP53
Zellweger Spectrum Disorder: ABCD1, PEX1, PEX16, PEX3, PEX6, PHEX
Midline Central Nervous System Lipomas: ZSWIM6
Non-Diabetic Hyperglycemia: GLIS3, IFNG
Craniomandibular Osteopathy: FAM20C, SCARF2, SLC37A2
Amyloid Of Vitreous: TTR
Lung Clear Cell Tumor: CD68, CTSK, MITF, TFE3, TFEB
Robinow Syndrome, Autosomal Recessive: NXN, PRICKLE1, PTCH1, ROR2
Pigmented Nodular Adrenocortical Disease: PDE8B, PRKACA, PRKAR1A
Low Grade Appendiceal Mucinous Neoplasm: GNAS, KRAS, SATB2, TP53, TWIST1
Intracranial Germ Cell Tumor: TP53
Paragangliomas With Sensorineural Hearing Loss: SDHD
Bilateral Arterial Duct: ZEB2
Overanxious Disorder: ACE
